Relations of Homo sapiens DEF8 in curated interaction databases, through Pathway Commons

DEF8 interacts with ALMS1 (IntAct/BioGRID) [PMID 28514442, 33961781]; APAF1 (IntAct/BioGRID) [PMID 28514442, 33961781]; ARAP3 (BioGRID) [PMID 33961781]; ATG2B (IntAct/BioGRID) [PMID 28514442, 33961781]; BLTP3A (IntAct/BioGRID) [PMID 28514442, 33961781]; C5orf22 (IntAct/BioGRID) [PMID 28514442]; CFTR (IntAct) [PMID 35156780]; CUL3 (BioGRID) [PMID 35563538]; DMXL2 (IntAct/BioGRID) [PMID 28514442, 33961781]; DPYSL4 (IntAct/BioGRID) [PMID 28514442, 33961781]; DSTYK (IntAct/BioGRID) [PMID 28514442, 33961781]; DTL (IntAct/BioGRID) [PMID 28514442]; EIF2AK4 (IntAct/BioGRID) [PMID 28514442, 33961781]; FGFR3 (IntAct) [PMID 32814053]; FMR1 (IntAct) [PMID 31413325]; GFER (IntAct/BioGRID) [PMID 28514442, 33961781]; GRIN2C (IntAct) [PMID 32814053]; HPS5 (IntAct/BioGRID) [PMID 28514442, 33961781]; IFT122 (IntAct/BioGRID) [PMID 28514442, 33961781]; KDM5C (IntAct/BioGRID) [PMID 28514442, 33961781]; MCM8 (IntAct/BioGRID) [PMID 28514442, 33961781]; MEOX2 (BioGRID) [PMID 32296183]; MSTO1 (IntAct/BioGRID) [PMID 28514442, 33961781]; NLRP7 (BioGRID) [PMID 33961781]; NRDC (IntAct/BioGRID) [PMID 28514442, 33961781].
DEF8 interacts with OXSR1 (BioGRID) [PMID 33961781]; PASK (IntAct/BioGRID) [PMID 28514442, 33961781]; PKN2 (IntAct/BioGRID) [PMID 28514442, 33961781]; PKN3 (IntAct/BioGRID) [PMID 28514442, 33961781]; PLCB1 (IntAct/BioGRID) [PMID 28514442, 33961781]; PLEKHM1 (BioGRID) [PMID 27777970]; PLEKHM3 (BioGRID) [PMID 33961781]; PPIP5K2 (IntAct/BioGRID) [PMID 28514442, 33961781]; PPP5C (BioGRID) [PMID 33961781]; PRKN (BioGRID) [PMID 35256949]; RAB7A (BioGRID) [PMID 27777970, 34432599]; RAD17 (BioGRID) [PMID 33961781]; RADIL (IntAct/BioGRID) [PMID 28514442, 33961781]; RIGI (BioGRID) [PMID 32513696]; RSPH1 (IntAct) [PMID 35914814]; S100A9 (IntAct) [PMID 28152021]; STIL (IntAct/BioGRID) [PMID 28514442, 33961781]; TRIM25 (BioGRID) [PMID 29117863]; TRIM55 (BioGRID) [PMID 31391242]; TRIM63 (BioGRID) [PMID 31391242]; TRIP6 (IntAct/BioGRID) [PMID 28514442, 33961781]; TUBB3 (IntAct/BioGRID) [PMID 28514442]; TUBE1 (IntAct/BioGRID) [PMID 28514442]; WDFY3 (IntAct/BioGRID) [PMID 28514442, 33961781]; ZMYM6 (IntAct/BioGRID) [PMID 28514442, 33961781].
DEF8 interacts with ZNF417 (IntAct/BioGRID) [PMID 32296183]; ZNF587 (IntAct/BioGRID) [PMID 32296183]; ZNG1C (BioGRID) [PMID 33961781]; ZNHIT2 (IntAct/BioGRID) [PMID 28514442].